Gene set: PMC2756045__F2
Species: Homo sapiens
Database: Harmonizome dataset PFOCR Pathway Figure Associations 2023
Description: LKB1-AMPK pathway: metabolism and growth control in tumor suppression (Pathway Figure Optical Character Recognition, )
Study: PMC2756045
Link: https://pfocr.wikipathways.org/figures/PMC2756045__F2.html
Set type: pathway

Genes (10):
CRTC2 HDAC5 HNF4A IRS1 KSR1 MAP2 MAP4 PFKFB3 SNRK TSC2
